Organism: Homo sapiens
Source: GenCC gene-disease validity submissions

Genes (1):
- ATXN10 (ataxin 10): strong (autosomal dominant, Labcorp Genetics (formerly Invitae)) PMID:11506407 PMID:15505178; supportive (autosomal dominant, Orphanet)

Disease: spinocerebellar ataxia type 10
Identifier: MONDO:0011330
